Gene set: selegiline CTD 00006730
Species: Homo sapiens
Database: Enrichr library DSigDB
Set type: genes related to a drug: targets, kinase assay hits, perturbation signatures and literature links
Resource: http://tanlab.ucdenver.edu/DSigDB/DSigDBv1.0/

Genes (19):
AIFM1, CASP3, CYP1A2, CYP2C19, CYP2C9, CYP2D6, CYP3A4, FOS, GAPDH, JUN, MAOA, MAOB, MAPK1, MAPK3, MYC, PRKN, SLC22A2, SNCA, TXN
